LRRC47 (Homo sapiens): relations recorded in curated interaction databases

LRRC47 interacts with ACE2 (BioGRID) [PMID 36057605]; ARHGAP19 (BioGRID) [PMID 22939629]; ARHGAP24 (BioGRID) [PMID 36168627]; ARMC5 (BioGRID) [PMID 35687106]; BABAM1 (IntAct/BioGRID) [PMID 19615732]; BIRC3 (BioGRID) [PMID 30948266]; BRD4 (BioGRID) [PMID 31239290]; BRD7 (BioGRID) [PMID 30940648]; BTRC (BioGRID) [PMID 25900982]; C1orf35 (BioGRID) [PMID 33961781]; CCNF (BioGRID) [PMID 36114006]; CCT3 (BioGRID) [PMID 22863883]; CD6 (BioGRID) [PMID 33961781]; CD81 (BioGRID) [PMID 23463506]; CDC34 (BioGRID) [PMID 29564676]; CEP128 (IntAct/BioGRID) [PMID 26638075]; CEP192 (IntAct) [PMID 35709258]; CEP43 (IntAct/BioGRID) [PMID 26638075]; CFTR (IntAct) [PMID 36012204]; CIC (BioGRID) [PMID 29844126]; CLNS1A (BioGRID) [PMID 35271311]; COPS5 (IntAct/BioGRID) [PMID 21145461]; COPS6 (IntAct/BioGRID) [PMID 21145461]; CUL4B (IntAct) [PMID 21145461]; DDRGK1 (BioGRID) [PMID 32807901].
LRRC47 interacts with DNAJC15 (BioGRID) [PMID 33957083]; DNAJC8 (BioGRID) [PMID 33957083]; DYRK1A (BioGRID) [PMID 31024071]; EFTUD2 (BioGRID) [PMID 28515276]; EIF1AD (BioGRID) [PMID 33961781]; EIF2A (BioGRID) [PMID 26344197]; EIF3H (BioGRID) [PMID 32269044]; ELAVL1 (BioGRID) [PMID 19322201]; ELOB (BioGRID) [PMID 22863883]; EPRS1 (BioGRID) [PMID 22863883]; ESR1 (BioGRID) [PMID 33731348]; EXOSC2 (IntAct/BioGRID) [PMID 27173435]; EXOSC4 (IntAct/BioGRID) [PMID 27173435]; EXOSC7 (IntAct/BioGRID) [PMID 27173435]; EXOSC9 (IntAct/BioGRID) [PMID 27173435]; EZH2 (BioGRID) [PMID 27634302]; FBXO6 (BioGRID) [PMID 22268729]; FBXW7 (BioGRID) [PMID 33658012]; FZR1 (BioGRID) [PMID 33306668]; GALE (BioGRID) [PMID 35831314]; GAPVD1 (BioGRID) [PMID 22863883]; HAPSTR1 (BioGRID) [PMID 35776542]; HDLBP (BioGRID) [PMID 36244648]; HSPA1A (BioGRID) [PMID 32687490]; HSPA1B (BioGRID) [PMID 32687490].
LRRC47 interacts with HSPA7 (BioGRID) [PMID 32687490]; HSPA8 (BioGRID) [PMID 32687490]; INS (BioGRID) [PMID 32457219]; IQGAP1 (BioGRID) [PMID 22863883, 27684187]; ITIH3 (BioGRID) [PMID 33961781]; JUN (IntAct) [PMID 25609649]; KBTBD4 (BioGRID) [PMID 33417871]; LMBR1L (BioGRID) [PMID 31073040]; LRRK2 (IntAct) [PMID 24725412, 31046837]; LUM (IntAct/BioGRID) [PMID 27173435]; MAN2B1 (BioGRID) [PMID 26344197]; MAP1LC3A (IntAct) [PMID 20562859]; MAP1LC3B (IntAct) [PMID 20562859]; MAP3K13 (BioGRID) [PMID 31186535]; MAPT (IntAct) [PMID 26269332, 35063084]; MED20 (IntAct/BioGRID) [PMID 25281560]; MED4 (IntAct/BioGRID) [PMID 25281560]; MYC (BioGRID) [PMID 29467282]; NAPRT (BioGRID) [PMID 26344197]; NDN (BioGRID) [PMID 32529326]; NFATC1 (BioGRID) [PMID 27637333]; NFATC2 (BioGRID) [PMID 27637333]; NTRK1 (BioGRID) [PMID 25921289]; NUDT21 (BioGRID) [PMID 26344197]; PAGE4 (BioGRID) [PMID 32698014].
LRRC47 interacts with PAK4 (IntAct) [PMID 29100370]; PBK (BioGRID) [PMID 22939629]; PLEKHA4 (BioGRID) [PMID 31091453]; PLOD1 (IntAct/BioGRID) [PMID 30021884]; PNO1 (BioGRID) [PMID 26344197]; POLE3 (BioGRID) [PMID 33961781]; PPP4R2 (BioGRID) [PMID 22863883]; PRKN (BioGRID) [PMID 35256949, 35509820]; PRPSAP2 (BioGRID) [PMID 22863883]; PSMA1 (BioGRID) [PMID 22863883]; PSMB6 (BioGRID) [PMID 26344197]; RACK1 (BioGRID) [PMID 35271311]; RAF1 (BioGRID) [PMID 36244648]; RIN3 (IntAct/BioGRID) [PMID 32552912]; RIOK1 (BioGRID) [PMID 35271311]; RNF123 (BioGRID) [PMID 29676528]; RPS11 (BioGRID) [PMID 35271311]; RPS16 (BioGRID) [PMID 35271311]; RSRC1 (IntAct/BioGRID) [PMID 27173435]; SIRT7 (BioGRID) [PMID 22586326]; SLIT2 (IntAct/BioGRID) [PMID 27173435]; SMARCB1 (IntAct) [PMID 30108113]; SNW1 (IntAct/BioGRID) [PMID 20467437]; STIP1 (BioGRID) [PMID 33239621]; TGFB1 (BioGRID) [PMID 27684187].
LRRC47 interacts with TJP2 (BioGRID) [PMID 26344197]; TNFAIP3 (BioGRID) [PMID 19615732]; TNFRSF10A (IntAct/BioGRID) [PMID 30833792]; TNIP3 (IntAct) [PMID 19615732]; TRIM28 (BioGRID) [PMID 29955894]; TRIM67 (BioGRID) [PMID 36215168]; UFL1 (BioGRID) [PMID 32807901]; USP32 (IntAct/BioGRID) [PMID 19615732]; USP42 (IntAct/BioGRID) [PMID 19615732]; WDR5 (BioGRID) [PMID 33022573]; ZNF746 (BioGRID) [PMID 25315684]; ZRANB1 (BioGRID) [PMID 35944360].